Organism: Homo sapiens
Source: Human Reference Atlas ASCT+B tables
Organ: large intestine
References: PMID:32160523 PMCID:PMC7155934; https://doi.org/10.1016/j.immuni.2020.02.001

Gene markers (3):
- IL7R (interleukin 7 receptor)
- KIT (KIT proto-oncogene, receptor tyrosine kinase)
- KLRB1 (killer cell lectin like receptor B1)

Protein markers (3):
KIT, IL7R, KLRB1

Cell type: innate lymphoid cell, large intestine
Located in: gut associated lymphoid tissue (GALT)/lamina propria
